# aspartate transmembrane transport

Organism: Homo sapiens
Source: Harmonizome dataset GO Biological Process Annotations 2025
Set type: biological process
Association: gene-biological process associations from curated gene annotations
Measurement: association by literature curation

Genes (12):
SLC25A18, LRRC8E, LRRC8B, LRRC8A, SLC25A12, SLC1A1, SLC1A6, SLC25A22, SLC25A13, LRRC8D, LRRC8C, SLC1A2

Link: http://amigo.geneontology.org/amigo/term/GO:0015810
